Gene set: MP:0005154 increased B cell proliferation
Species: Mus musculus
Database: Enrichr library MGI Mammalian Phenotype 2017
Set type: genes associated with a phenotype

Genes (52):
- Arhgdib (Rho, GDP dissociation inhibitor beta)
- Dok1 (docking protein 1)
- Bcl3 (B cell leukemia/lymphoma 3)
- Birc3 (baculoviral IAP repeat-containing 3)
- Bub1b (BUB1B, mitotic checkpoint serine/threonine kinase)
- Cd22 (CD22 antigen)
- Cd72 (CD72 antigen)
- Cd81 (CD81 antigen)
- Chrnb2 (cholinergic receptor nicotinic beta 2 subunit)
- CMAHP
- Dtx1 (deltex 1, E3 ubiquitin ligase)
- Elf4 (E74 like ETS transcription factor 4)
- Fasl (Fas ligand)
- Gabpb2 (GA repeat binding protein, beta 2)
- Gpr132 (G protein-coupled receptor 132)
- Igha (immunoglobulin heavy constant alpha)
- Ighm (immunoglobulin heavy constant mu)
- Ikzf3 (IKAROS family zinc finger 3)
- Il2 (interleukin 2)
- Lgals9 (lectin, galactose binding, soluble 9)
- Mark2 (MAP/microtubule affinity regulating kinase 2)
- Mfng (MFNG O-fucosylpeptide 3-beta-N-acetylglucosaminyltransferase)
- Mag (myelin-associated glycoprotein)
- Ncoa3 (nuclear receptor coactivator 3)
- Nfkb1 (nuclear factor of kappa light polypeptide gene enhancer in B cells 1, p105)
- Nfkb2 (nuclear factor of kappa light polypeptide gene enhancer in B cells 2, p49/p100)
- Nfkbia (nuclear factor of kappa light polypeptide gene enhancer in B cells inhibitor, alpha)
- Myc (Myc proto-oncogene, bHLH transcription factor)
- Parp14 (poly (ADP-ribose) polymerase family, member 14)
- Pawr (pro-apoptotic WT1 regulator)
- Pdcd1 (programmed cell death 1)
- Pkn1 (protein kinase N1)
- Plcg2 (phospholipase C, gamma 2)
- Plcl2 (phospholipase C-like 2)
- Pou2af1 (POU domain, class 2, associating factor 1)
- Pparg (peroxisome proliferator activated receptor gamma)
- Prkcd (protein kinase C, delta)
- Ptpn22 (protein tyrosine phosphatase, non-receptor type 22 (lymphoid))
- Rassf5 (Ras association (RalGDS/AF-6) domain family member 5)
- S1pr2 (sphingosine-1-phosphate receptor 2)
- Samsn1 (SAM domain, SH3 domain and nuclear localization signals, 1)
- Sfn (stratifin)
- Siae (sialic acid acetylesterase)
- Slpi (secretory leukocyte peptidase inhibitor)
- Spta1 (spectrin alpha, erythrocytic 1)
- St6galnac2 (ST6 (alpha-N-acetyl-neuraminyl-2,3-beta-galactosyl-1,3)-N-acetylgalactosaminide alpha-2,6-sialyltransferase 2)
- Syk (spleen tyrosine kinase)
- Tank (TRAF family member-associated Nf-kappa B activator)
- Tnfrsf13b (tumor necrosis factor receptor superfamily, member 13b)
- Tnfrsf21 (tumor necrosis factor receptor superfamily, member 21)
- Tnip1 (TNFAIP3 interacting protein 1)
- Tyrobp (TYRO protein tyrosine kinase binding protein)
